IgE binding
Mus musculus, Gene Ontology annotations

Binding to an immunoglobulin of the IgE isotype.

Identifier: GO:0019863
Parent terms: is a immunoglobulin binding
Aspect: molecular function
Evidence codes: IBA biological aspect of ancestor; IDA direct assay; IEA electronic annotation; IMP mutant phenotype; ISO sequence orthology

Genes annotated directly (5):
- Fcer1a (Fc receptor, IgE, high affinity I, alpha polypeptide): enables, IDA PMID:2527850; IMP PMID:8252632; IBA; ISO
- Fcer1g (Fc receptor, IgE, high affinity I, gamma polypeptide): contributes to, IDA (occurs in mast cell) PMID:14764707; IMP (occurs in mast cell) PMID:14764707 | enables, IDA PMID:2527850
- Fcer2a (Fc receptor, IgE, low affinity II, alpha polypeptide): enables, IEA; ISO
- Lgals3 (lectin, galactose binding, soluble 3): enables, IBA; ISO
- Ms4a2 (membrane-spanning 4-domains, subfamily A, member 2): contributes to, IDA (occurs in mast cell) PMID:14764707
